# ZNF512 (zinc finger protein 512)

Organism: Homo sapiens
Source: ChEA3 tissue library, all tissues
Content: genes co-expressed with the factor in samples of this tissue

Co-expressed genes (300):
RP11-403I13.4, RP11-382B18.5, SCAMP1, RP11-343C2.9, YTHDF3, GLUD1P6, RP11-23J9.7, OR2C3, RP11-885B4.2, WFIKKN2, CTD-2547E10.6, AC004381.8, RP11-123K3.4, VPS11, PPP1R2, CLSTN2, PCBP2, OR10R2, LDC1P, DEFB109D, ENPP7P4, CSPG4P11, LMOD1, BMS1P7, BMS1P3,
AF011889.5, SPTLC1P1, RP5-937E21.8, AC131097.4, BMS1P2, CSPG4P5, RP11-106M3.2, STRIP1, RP11-141C7.5, AC027682.1, ANTXRLP1, SMURF2P1, GOLGA8M, RPSAP41, SERTM2, RP3-465N24.5, PRIM2, RP11-206L10.8, TRBV11-1, RP11-303G3.6, XX-FW81066F1.2, AC005779.2, ZBTB45P1, RP11-248C1.3, CSPG4P10,
CD99P1, KIZ, ZNF518A, NBPF1, CTD-2313N18.7, RP11-1221G12.2, PARGP1, OR6E1P, GFOD3P, DEFB109A, AC243587.1, HMGN2P5, BMS1P4, RP11-1223D19.2, RP11-111F5.5, TEX21P, RP11-402P6.9, FAM238A, GPR79P, AC010547.9, NFATC3, AC090958.5, AL365273.1, RNASE4, RP11-495P10.10,
RP11-403I13.9, PGBD4P3, RP11-697N18.3, RP11-262H14.11, ATAT1, ANKRD62P1, ATE1OSP, AC213203.1, RP1-283E3.4, RP11-458D21.5, RP11-369J21.13, PDZK1P1, AC096579.13, GS1-600G8.4, RP11-397G17.1, DCP1A, RP11-204M4.2, RP11-505K9.4, NUTM2E, ZFP90, CSPG4P13, ZNRF2P2, RP11-50E11.2, TUBA1A, RP11-141C7.2,
ASRGL1, RP11-402G3.3, RP11-17M15.2, FXYD6, CEP164P1, NREP, BLCAP, ZNF154, CSNK1G1, PTCHD3P1, CTD-2104P17.1, RP11-392E22.5, ZFP92, USP11, RP11-903H12.5, LINC00674, PFN1P6, PFN1P3, TUBB2B, RP11-551L14.8, YWHAQ, RP11-508N22.9, CALML3, FIGNL2, AC108938.5,
CRMP1, AC093724.2, AC023908.1, BRD3OS, HCG27, GLUD1P2, SOX4, RIOX1, MRPS31P5, ALX3, RP11-335G20.7, RP11-73B2.6, RP11-43F13.1, RP11-403P17.5, ANTXRL, RP4-614O4.11, CHMP4A, PPP2R2D, FNBP1L, HCG22, RP11-96C23.11, HAPSTR1, UBXN8, RP11-195F19.5, FLRT1,
LA16C-306E5.2, SDHAP1, ZNF337, FER1L5, RP11-574E24.3, BMS1P21, ZNF705A, SNX18P26, MAGED4B, IFITM4P, MACROH2A2, DNAJB13, ACTL6B, FAM91A3P, CCDC179, RBM5, RHOXF1P1, CHFR, ZNF839, RP1-172N19.1, BP-2171C21.2, MLLT11, MPPED2, PDPK2P, CCDC180,
ZFTA, HSDL1, RP1-37E16.12, BEND3P3, SUGT1P1, LIAT1, GNG2, TRIOBP, POLDIP2, PPP1R2P1, PAFAH1B3, JPT1, MIPEPP3, TPTE2P2, NEURL4, TRO, TMEM247, ST7, KRTAP5-2, RP11-1223D19.1, TUBA3D, RP11-236F9.2, C1QTNF3-AMACR, WSB1, CH17-478G19.2,
RP11-193F5.4, PARG, RP11-266K4.1, MRPS31P4, FAM231D, RP11-1277A3.2, PLEKHH2, FAM236A, FAM91A1, TUBA3E, ACKR5, RP11-844P9.2, ADAM7, CCDC200, INA, POLR1HASP, CDIPTOSP, PAIP2, FEZ1, DPYSL5, CDK3, GSTA4, WHR1B, RPS21P4, ADAD2,
AC010980.2, SERGEF, MRFAP1L1, ADAM20P1, AC009120.3, RP3-511B24.5, ABHD16A, SNX18P2, NBPF5P, CR848007.2, GS1-259H13.13, TIA1, OR2A42, POM121L9P, PPP1R2B, PFN1P4, SPATA31H1, SMIM26, EIF4ENIF1, TUBB2A, SYNJ2BP-COX16, BCORP1, KIF27, ATXN7L3B, PINK1,
INHCAP, CWC15, ERVK3-1, CFAP99, CXorf51B, SULT1A3, PRSS51, MYL6B, JRK, C11orf97, RP11-164H5.1, CATSPERZ, RPL23AP1, ZP3RP, TERF2IP, AC092835.2, SUGT1, TRGV1, MAP2, R3HDM2, TUBA3C, TRPC5OS, WASF1, FGF11, PFN2,
RP5-905H7.10, RP11-27I1.4, TMEM169, OAZ2, JAKMIP2, OR2A1, ZNF550, TAOK1, PDXDC1, TSSK1B, PGBD1, CT62, RP11-146B14.1, RAB28P5, SMARCE1, BMS1P1, GPAA1P1, TPTE, H3-4, GLUD1P3, RBM4, MINDY4, XXBAC-BPG181B23.6, RP11-795F19.5, SUZ12P1
